# premenstrual tension

Organism: Drosophila melanogaster
Source: Alliance of Genome Resources disease annotations
Evidence codes: IEA electronic annotation

A combination of distressing physical, psychologic, or behavioral changes that occur during the luteal phase of the menstrual cycle. Symptoms of PMS are diverse (such as pain, water-retention, anxiety, cravings, and depression) and they diminish markedly 2 or 3 days after the initiation of menses.

Associated genes (1):
- Trhn (Tryptophan hydroxylase neuronal): marker via orthology, IEA based on Tph2 (Rno)

Identifier: DOID:727
Synonyms: Premenstrual Syndrome; Premenstrual Tensions
Parent terms: is a female reproductive system disease; is a Menstruation Disturbances
